Organism: Homo sapiens
Source: miEAA, miRPathDB GO Biological process mature

microRNAs (1):
- hsa-miR-200a-3p

microRNA set: synaptic membrane adhesion
